Organism: Homo sapiens
Source: ChEA3 tissue library, all tissues
Content: genes co-expressed with the factor in samples of this tissue

Co-expressed genes (300):
TRIM42, SPATA31A1, OR7E104P, SPATA31C2, U51561.1, HMGB4, AKAP4, SPATA31A3, RP11-98J23.1, GTSF1L, SOFU1, RP11-384K6.6, PRM1, C21orf140, FSCB, TXNDC2, SPATA31C1, TPD52L3, RP11-360D2.1, RNF148, DRICH1, GTF2IP12, RP11-266L9.3, TCP11, CABS1,
RP11-1379J22.7, KIF2B, HSFY1P1, SPATA31F2P, SPATA31A5, C20orf173, PRM2, TPPP2, CCDC54, LRTM3, GARIN3, ODF1, CRISP2, RP11-798K23.3, SPATA31F1, CTA-246H3.8, TBC1D3F, SRRM5, TEX44, SPATA31D1, RP11-249L12.1, PRNT, CAPZA3, UBE2U, PRM3,
RNF151, C2orf78, AC130709.1, PGK2, TNP1, RP11-527L4.9, TMCO2, LRRC37A6P, C3orf22, DUSP21, DNAJB8, SPPL2C, RP11-526D8.7, GARIN6, CALR3, CTAGE1, RP11-404K5.2, TSKS, SPATA31D5P, SPACA4, TSSK6, RNF133, TBC1D28, RP11-848G14.5, TEX55,
SPATA3, H1-7, OR7E101P, TMEM191A, LRRC74A, GARIN1B, C10orf120, CFAP144P1, MS4A14, CTC-441N14.4, TMCO5B, SMCP, TBATA, OR2H1, C16orf78, RP11-566K19.5, RP11-613H2.1, ACSBG2, OR7E156P, SPATA31E1, C20orf141, ADAM6, CCDC188, FAM187B, SPEM1,
ACTL7B, CIMAP1D, RP11-486O13.5, NSUN4, RAD21L1, TMEM31, ACTL7A, RP11-114H24.2, RP11-104H15.12, SPATA31A6, RNASEH1P2, GTF2IP20, ACKR5, SLC6A10P, BPIFA3, RP11-244K5.6, RP11-727F15.14, SPANXN5, GARIN5B, PRR30, HSFY2, RP11-100G15.12, DNAJB7, AXDND1, PHF7,
EIF4BP8, PPP1R2C, RP4-816N1.8, LELP1, TTLL8, FNDC8, RP11-457D20.2, RP11-402G3.5, GOLGA6L10, PRSS37, TMEM191C, SEPTIN4, RGS22, LRRC37A12P, GOLGA6B, NPIPB6, RP13-254B10.1, ACTRT2, SPZ1, COX8C, UBQLNL, NPIPB7, GOLGA6L22, RNASE11, TEKT5,
UBL4B, TSSK2, FAM209A, GOLGA6C, CTB-134H23.2, RP11-24M17.5, OR11K1P, IRGC, RP11-1023L17.2, FAM209B, HOMER2P1, CCDC185, MROH5, RP11-578F21.4, TEX56P, PCSK4, GOLGA6D, C10orf62, GOLGA6L7, CCDC196, BOD1L2, IQCF4P, C11orf42, SPEM2, ELOA2,
TRMT5, UBQLN3, RP5-1042K10.12, TBC1D3G, LRRC37A3, SPANXN1, HLA-F, SMKR1, AKNAD1, SUMO1P1, PRSS54, CBY2, ZNRF4, SSMEM1, GOLGA6L6, SPMAP1, TSSK3, SPATA31D3, RP11-566K19.9, ZIM2, GOLGA6L5P, ETNK2, FBXO39, SPATC1, OR5E1P,
H1-9P, TBC1D3P1, RP11-91K8.4, LMNTD2, RGPD3, RP11-974F13.5, TBC1D26, HSPA1L, GARIN4, RP11-15B24.3, RP11-823P9.3, SAXO1, HSFY1, NPIPB4, KRT33A, DBIL5P, GOLGA2P6, GOLGA6L3P, GOLGA6L2, RP11-505K9.4, ZDHHC19, TSSK1B, GARIN2, CH507-42P11.2, GOLGA8O,
GOLGA8K, NEFHP1, RP11-1109M24.13, RP11-322N21.2, GOLGA8F, HOMER2P2, FAM153A, OXCT2, TSPAN16, MARCHF10, CPAP, DNAJC4, RTP5, C22orf31, GIGYF2, RP11-162O14.1, RP11-162O14.2, FAM186A, MS4A6E, CST13P, TRIM17, DCDC2C, TMPRSS4, ALLC, RP11-726G1.1,
EQTN, FAM238B, TBC1D3B, EVX1, AKAP3, CCDC63, TMEM191B, RP11-403F21.4, TBC1D3P2, VCY, VCY1B, GOLGA6A, NPHS2, EVX2, ERICH2, MROH2B, TBC1D29P, RP11-508N22.9, C9orf50, GOLGA8T, LRRC37A9P, SPATA32, USP6, MEIOC, SPMAP2,
ASB12, TEX38, RIMBP3, GARIN1A, RP11-147L13.7, GPR18, ANO2, FAM153B, CHCT1, SPATA12, ANKRD30BP3, DDI1, PRSS51, GOLGA6L17P, AKAP1, ALMS1, CABYR, PRSS58, SPMIP4, RP11-483E23.2, C16orf82, AC000095.12, ATXN3L, FAM90A1, STPG3

Transcription factor: SOX30 (SRY-box transcription factor 30)
